Solute carrier family 38 member 5 (SLC38A5)
Therapeutic Target Database, literature-reported target

Gene: SLC38A5
Synonyms: System N transporter 2; Sodium-coupled neutral amino acid transporter 5; SNAT5; SN2; PP7194; JM24
Function: Functions as a sodium-dependent amino acid transporter which countertransport protons. Mediates the saturable, pH-sensitive, and electrogenic cotransport of several neutral amino acids including glycine, asparagine, alanine, serine, glutamine and histidine with sodium.

Drugs by highest clinical status
Investigative: [3H]histidine (modulator); [14C]histidine (modulator)
